Compound: PD083506
Species: Homo sapiens
Database: Probes & Drugs

Targets (5):
- PDGFRA (platelet derived growth factor receptor alpha): cellular pActivity 5.0
- PRKCA (protein kinase C alpha): biochemical pActivity 5.54
- CDK1 (cyclin dependent kinase 1): biochemical pActivity 6.46
- PDGFRB (platelet derived growth factor receptor beta): cellular pActivity 5.0
- EGFR (epidermal growth factor receptor): biochemical pActivity 7.54; cellular pActivity 5.82
